# 4,7-Phenanthroline

Organism: Homo sapiens
Source: DSigDB
Evidence: ChEMBL activity

Targets (1):
- KDM4E (lysine demethylase 4E): Potency 17782.8 nM
